Gene set: RPL35A
Species: Homo sapiens
Database: Harmonizome dataset Pathway Commons Protein-Protein Interactions
Description: ribosomal protein L35a. Ribosomes, the organelles that catalyze protein synthesis, consist of a small 40S subunit and a large 60S subunit. Together these subunits are composed of 4 RNA species and approximately 80 structurally distinct proteins. This gene encodes a ribosomal protein that is a component of the 60S subunit. The protein belongs to the L35AE family of ribosomal proteins. It is located in the cytoplasm. The rat protein has been shown to bind to both initiator and elongator tRNAs, and thus, it is located at the P site, or P and A sites, of the ribosome. Although this gene was originally mapped to chromosome 18, it has been established that it is located at 3q29-qter. Transcript variants utilizing alternative transcription initiation sites and alternative polyA signals exist. As is typical for genes encoding ribosomal proteins, there are multiple processed pseudogenes of this gene dispersed through the genome. [provided by RefSeq, Jul 2008] (NCBI Entrez Gene Database, 6165)
Link: http://www.ncbi.nlm.nih.gov/gene/6165
Set type: interacting protein
Association: protein-protein associations from low-throughput or high-throughput protein-protein interaction data
Measurement: association by data aggregation

Genes (1117):
TIMM44, STBD1, PPP1R12A, POLR1C, NUP210, ABCD3, TUBA1C, RPL27A, SNRPD2, DLST, MAP7D2, DNAJC13, ELAVL1, POLR2E, RPS9, DST, SF3B3, EEF1A1, RBM4, U2AF2, EIF4B, WDR5, TCP1, RPLP2, BRIX1,
TUBB2A, ARHGEF6, AGL, CAND1, SACK1D, KRT8, ESS2, PRKCA, ARHGEF11, RPL15, DDX20, SPIN3, RPS8, RPS16, SPCS2, MYL6, SNRNP27, NFKB1, RPTN, TMOD3, CDK2, KRT17, TFCP2, UPF1, C18orf32,
TRIM28, PSMA4, CHTOP, CDC42, SIK2, BCAS2, RCC2, PRKAG1, RAB8B, EMG1, PDE4D, PDIA4, ZNF638, TMED10, TUBB4B, CFL2, EIF1AX, DAZAP1, RPL7, CKB, VAT1, MRPS27, WBP2, KRT78, KRT7,
DIMT1, ZMAT5, TTBK2, BACH1, RAN, PGAM5, DDX5, AP2A2, PTCD3, MAP3K1, IGF2BP1, SRI, BCAP31, KRT19, TOPBP1, PAWR, RPL29, SURF4, PRDX2, RAB1A, CAVIN1, H1-2, ECPAS, TUT4, HACD3,
SSR1, BET1, LGALS3BP, CAPZB, PAK5, CAMKK2, PSMC5, H2AX, EEF1G, ACTR1A, TMPO, TRA2A, DDX1, ARRB1, PSMA2, LUC7L2, RPS19, TARDBP, SERPINH1, KARS1, RPL13A, HSPE1, PPL, RPS3A, AAK1,
TRAF6, RPL36A, PRKDC, PABPC4, STK3, PPP1CB, SEC11C, DAPK3, DYNC2H1, HNRNPU, GRWD1, RPL32, RFC2, ERH, PSMD4, TPM2, PSMC4, SEPTIN9, PCMT1, EIF5B, CDK3, NEDD4, RFC5, RPL19, RPL11,
EBNA1BP2, ARHGAP17, NOC3L, KRT33B, NOP2, QARS, RPL13, ASAH1, KRR1, DDX47, HSP90B1, SCIN, RBM34, CUL1, DARS1, SEC23B, RPL10L, RPL14, PTBP1, DAP3, SCN1A, COL1A1, GEMIN4, MSH6, HSP90AA1,
PRPF6, YKT6, RANBP2, RPL13AP3, H1-4, PRMT5, GTPBP4, NOLC1, MARK4, POLR1A, RBBP4, AURKB, RSL1D1, IGSF8, SNRPE, EIF3G, NOP56, EGFR, CCT6A, IPO7, POTEF, HSPA1B, PRDX6, SRP9, RAI14,
GYS1, LMNA, SRSF4, PABPN1, YWHAE, TNPO1, EEF1B2, NFKBIB, HYOU1, NUP50, RPSA, DDX3X, PIGK, H2AC13, PLEC, ACAT1, THOC2, RPS4X, VAV3, MLEC, TBC1D2B, TRIM21, RPS6, RAE1, SRP19,
CALM1, FLNB, HNRNPH2, PPP3CB, ACTA2, SMARCC2, H2BC26, SRSF2, HNRNPC, RBFOX2, MYO1A, KRT71, NAE1, EEF2, ATAD3A, RPS6KA6, RPL12, TIAL1, CAMSAP3, GUCY2F, ACTG1, SDHA, ACACA, C8orf33, BMS1,
COPB1, EXOSC10, PRC1, DPF2, COPB2, SSB, GTPBP1, TANK, GPC6, PWP2, KRT3, RBMXL2, HRNR, PRDX3, XPO1, FIP1L1, CPSF6, ABCF1, HMGB1, IMMT, MRPS23, SNRNP200, STOML2, CLASP1, ACOX1,
YBEY, HSP90AB1, DYNC1H1, SRPK2, LANCL1, RPS14, MRPS15, HNRNPL, UBE2M, SNAP29, RPS17, ARL8B, HADHA, SNRPD3, PDIA3, PKP1, SLC25A3, ACTG2, ALYREF, KRT15, DUT, MELK, RAB23, CUL2, RPS10,
AIMP1, ATP5F1A, RPL30, YBX1, RAC3, RPS12, TUBA4A, GTF2I, GPI, PSMD11, PAIP2, PSMD12, LUZP1, PRPF19, AP3B1, YWHAH, TSR2, DOK1, RUVBL1, PACS1, PRPF3, H1-3, TRIM45, ANXA6, DSP,
PRKCD, KRT75, MAP3K14, DDB1, ATP5F1B, HNRNPH1, NBR1, PPP3CA, EIF3H, RPN2, KRT18, SMC3, SKA3, YBX3, ITPR3, SSRP1, DHX15, PRPF8, SMARCA4, EIF2AK4, LEO1, UBA5, RPL6, CLTCL1, CLTC,
CCT2, RPL27, RPL22, ATG4B, EIF3I, HOXC8, PRKAA2, IKBKE, WDR36, SLC25A5, PPM1A, AAMP, CD59, COPE, VIM, EMD, IARS1, TNIK, RPS26, MYL12A, H2AC12, SUB1, PSMA7, CDK13, XPO5,
FTO, ATP2A2, RPS11, SMARCB1, GAPDH, ATG7, GSK3B, BCL2L2-PABPN1, ARPC1A, EIF2AK2, AURKA, CAMK1D, PLOD3, PDCD6, MYH14, LRRC15, H2BC12L, ARHGAP21, PSMC1, GTF3C3, GNL3L, PSMC3, MAPK8, HNRNPM, NIPSNAP1,
PTPN11, ARCN1, ANK2, GABARAPL2, ZRANB2, MIF, HSP90AA2P, TUBB, WDR1, XRCC6, LYZ, H1-10, FLNA, MRTO4, C1QBP, ALB, PRDX4, LYAR, H3-3A, C1orf35, SNRPC, MDH2, GAK, HOXB9, HSPA7,
ABLIM3, ANP32A, TUBA3C, G3BP1, MAP3K11, TBKBP1, INTS10, PPP6R3, NUP88, CDC23, ABL1, H2BC3, SMARCC1, DGAT2L7P, NCBP1, TMEM160, NQO2, PSMD13, KPNA2, TNPO2, RPL34, KRT24, GTSE1, KRT13, COX5B,
RPL21, CCM2L, TSLIG3A, TUBA1A, RBBP7, LARP1, CUL3, MCM5, ICAM1, PRDX1, KRT14, HEY1, EIF3D, NUP155, ILF2, H2AC7, CUL4B, SUMO3, PRKAG2, RPS23, LSM2, CBR1, DHX36, SRSF3, HTATSF1,
H2BC12, PIM1, HARS1, TBK1, DDX24, ASF1A, LMO7, DYNC1LI1, MYOCD, PFN2, DYNC1I2, H2BC14, KHSRP, SUPT16H, STRBP, RPS29, H2AC20, ANAPC10, WDR77, ARRB2, MTPN, TAF15, MPP2, PABPC1, KRT77,
CAPN1, DDR1, EIF3E, RFC1, RTRAF, PSPC1, TSR1, CENPF, SRSF11, VAV2, BSN, SNRPD1, PSMD2, MED8, EIF2S1, CCDC59, POLRMT, RRP1B, KPNB1, SSR4, DSG4, BOLA2, SGPL1, FBL, CARM1,
DYNC1LI2, TNRC6C, ARL1, LENG1, VCP, NOP10, NAT10, MCCC1, FSCN1, EEF1D, PDPK1, HSPA4L, TIA1, DCD, ZNF768, H2BC18, PPP1CC, MKI67, EIF2A, PAICS, PFN1, PTBP3, S100A9, TARS1, ATXN2L,
SYNE1, ILF3, ATP6V1G2, EFTUD2, HNRNPAB, STK38, PCCA, SNRPF, DSC1, PRMT1, SRSF1, KRT82, UNC80, ARFGEF2, KRT35, SPIN1, RCBTB1, DICER1, H2AC21, IDS, NSUN2, TRIM33, H2AC14, SEC16A, MAPK1,
MOB1A, KRT16, SNRNP35, RRP1, KRT6C, ATP5F1C, PTK2B, SAFB2, ERCC4, HNRNPA1, KRT80, CHMP2A, RER1, MATR3, GCN1, H3-4, PIK3C2A, PKN2, TUBA1B, STK4, DBN1, DNAJA1, H2BC13, HNRNPK, HSPH1,
UBC, U2AF1, HERC5, SAG, HNRNPF, AP2S1, ASH2L, HDAC2, MZT2B, RPS6KA4, DHX30, PHB1, STRAP, TMED9, RANBP6, EIF4A1, SEC24C, ACTN1, HSPA9, NEK9, ZNF326, SERPINE1, GEMIN5, FASN, GPRC5A,
RPL23A, GOLGB1, CSTA, RFC4, EPPK1, RPRD1A, GRB2, UPF2, FBXO22, EWSR1, RPS24, RPS7, CCT3, ARPC3, PHGDH, RAB11FIP5, YWHAB, NUCLEOLIN, MARS1, SPR, PRPF38B, DYNLL2, SRP14, PYGL, RBM10,
LIMA1, COPA, H1-1, PPIA, CAD, SLC25A4, PCCB, TPM1, CUL4A, PINX1, CALCOCO2, HNRNPDL, CLTB, CPNE1, S100A6, CDK1, PRKCSH, KLF16, RACK1, GATAD2A, CHLSN, MYH9, LRRFIP2, SERBP1, RABAC1,
SF3B5, RPL23, LDHB, PPP2R1A, CHAF1A, INTS14, TAOK2, GFAP, H2AC19, PRKACA, MRPS5, HNRNPA0, RNPC3, RTCA, SPECC1, SRPK1, ACTR3, RPA1, POTEE, PHKA2, CCT4, DOK7, SOS1, SHMT2, EIF3A,
MPG, INTS15, CTTN, MVP, PKM, EXOSC6, SVIL, FXR1, PUF60, HSPA5, NUDT1, GMFB, SNRPG, AP2M1, RPL8, SRSF5, TMED2, SPECC1L, HNRNPUL1, SERPINB3, SMARCA5, KRT9, EIF3B, CORO1B, POLR2A,
H4C6, RPS6KA3, CAPRIN1, CDK4, H3C2, SPCS1, NEXN, PWP1, YWHAG, AGO1, CDK7, FAU, DLD, RPL4, PSMB4, NUDT21, ARPC5, PSMD3, ACTB, IER3IP1, RPS27L, GSTM3, EIF3L, MRPS22, IQGAP1,
RPL18A, BCLAF1, G3BP2, LIN7A, KIF2A, SEC24B, MSANTD4, RPS28, MRE11, XRN2, RBM39, TOP1, AHNAK, DGKE, SF3B4, GABARAP, DSG1, SYNPO, MDN1, GNL3, SIK3, IRGQ, NEFM, EXOSC2, PDCD7,
PDIA6, MAZ, RPL36, RPS21, EPRS1, HNRNPA3, CNBP, H2BC5, SF3B2, TAB1, RPS20, RPS25, MYO6, SF3A1, FLG2, SPTBN1, CSE1L, TNK2, NEDD8, UBA52, ARHGEF12, FER, FBXL13, LARP4B, GSTP1,
CSNK1A1L, RPLP1, CBLB, SYK, KTN1, SPCS3, TP53, CTNNA1, RBM4B, ULK3, RPL7A, RPL5, HMMR, IMPDH2, CAMK2G, HSPA1L, GSTM1, STAT1, DNAJA2, KRT6A, NUMA1, PSIP1, COA5, HDAC6, DDX50,
RPS6KA1, MYO18A, HSD17B10, MSX1, KRT1, NIPSNAP2, SPTAN1, SMC4, PRKAB1, VPS35, FAM120A, RCN2, UGDH, MOV10, ATG16L1, HSPD1, HDAC1, RPL38, SNX3, PDXK, UACA, DHX9, SRRM2, HNRNPR, CFL1,
EPB41L3, CCT7, LAMB2, TCOF1, SRSF10, GSN, RPS18, PKN1, PSMC6, DDX39B, ARPC4, ATG3, RBM28, DNAJC10, FIS1, PURA, WDR62, AZGP1, SH3GL3, DDOST, HDGF, SRSF6, RPS3, TNRC6B, ACTN4,
HNRNPD, YWHAZ, RACGAP1, SEC23A, CSNK2A1, ARPC2, RO60, EIF2S3, CELF2, TXN, NACA, RPL10, SF3B1, THRAP3, YAE1, LDHA, KRT2, RUVBL2, KEAP1, CKAP4, PIAS1, SNRPB, MPRIP, BCL7C, RPL31,
CALR, SNRNP70, MCCC2, AP2A1, ARHGEF4, DDX17, KRT85, RPL3, YWHAQ, RPN1, CDC5L, CEP55, INTS13, THOC6, RRBP1, ACTBL2, HIKESHI, WDR41, CNOT12, PSTPIP1, STAU1, MARK3, SNRPA, KRT4, HTRA1,
MAPK14, ENO1, LRRC59, ACTC1, H2AC6, EEF1A1P5, GSK3A, SMU1, ANKFY1, SMC1A, IPO5, STK10, CAT, PRKAA1, TFG, RARS1, P4HB, MAP1B, BMP2K, KRT5, PRKCI, PHB2, NAP1L1, RPL26L1, AGO2,
CUL5, PIAS2, H2BC17, PEBP1, TMC1, SSBP1, HSPB1, RANGAP1, SRSF7, H2BC15, H2AJ, HNRNPH3, STIP1, DNAJC9, SHC1, TERF2, MYBBP1A, TUFM, HNRNPA2B1, TGM1, MYO1C, TRAP1, TPR, EZR, RPL24,
RPS27, EXOSC3, AIMP2, H2BC7, MAP3K7, HSPA8, RPL28, RPL36AL, TUBB1, GARS1, MED30, NPM1, GRPEL1, NUAK1, PPIL1, RTCB, HADHB, DYNLL1, PARP1, NONO, UBB, RAD21, PLOD1, IGF2BP3, ALDH3A2,
ANXA1, NAP1L4, DDX21, NCOR1, H2BC11, S100A8, MARCKS, ARG1, MRPS16, RPL37A, H2BC21, FARSB, CSN2, CDSN, AFDN, RPS2, RPLP0, XRCC5, PRPH, PLRG1, KRT6B, H3C15, RPS5, TRIP11, FUS,
RPL18, ZC3HAV1, AHSA1, PHF5A, PLS3, TGM3, H2BC9, CANX, PSMC2, VSIG8, H2AC25, CTPS1, ACTR2, RAB10, KRT10, AZI2, HSPA4, RPL17, DES, HSPA6, CTSA, SCYL2, H2AC4, SEC11A, SQSTM1,
KRT31, HSD17B4, ENO2, GANAB, SYNCRIP, DGKZ, LARS1, EIF3C, HOXC9, CLTA, LRP11, RPL10A, RPS13, WDR48, DLAT, TNK1, POLDIP3, WEE1, SFPQ, YIPF1, PPM1B, KYAT3, NOM1, AP2B1, GIPC1,
JUP, RPS19BP1, PRP4K, KRT76, PPP1R9B, FLYWCH1, RPS15A, EIF4G1, TUBB3, PAN2, GM2A, EEF1A2, TF, SART3, PCNA, MCM4, AP3B2, PRKAB2, MYO1B, FTSJ3, CHUK, PDLIM7, ANXA2, RPL26, DDX6,
CORO1C, CAMK2D, FLII, LSM14A, MYH10, PRPF31, PSMA6, EIF4A3, PSMB1, TP53BP1, ASB2, ABLIM1, PSMD1, MYO3B, MARK2, RPL35, HOXA9
